Organism: Homo sapiens
Source: Harmonizome dataset COMPARTMENTS Text-mining Protein Localization Evidence Scores
Set type: cellular component
Association: protein-cellular component associations from automated text-mining of biomedical literature
Measurement: association by text-mining

Genes (756):
CD79A CD4 IL4 FCGR1A NELFCD CD40 CD19 ALB IL2 FCGRT CD40LG CD5 IGHV3-30 IL5 FCGR2A IL10 FCGR2B FOXP3 CD86 CD79B CTLA4 BCR TSPO TNF NBPF10
FCER2 AICDA CD22 RHD FCGR3A TBX21 CD80 CSF2 CD52 IGLV7-43 CD38 RHCE TG TNFRSF1B TRIAP1 TLR9 CD276 IL2RA TGFB1 IGHV3-9 IGHE TNFSF13B ERBB2 EGFR DSG1
IFNA1 PDC STAT6 THY1 PLA2R1 DSG3 CD58 CXCL9 IGHG2 PDCL GATA3 C3 IGHG4 LYZ CD27 TLR7 EPCAM IL6 IL1B ICAM1 CD69 ITGAL TLR4 BTK EPX
CD72 B2M MYD88 VIT IGHV4-39 ERVW-1 ACKR1 MOG MUSK TNFRSF1A CSN1S1 CR1 HSPD1 TCHH ITGAM CCL11 HLA-B IGHG1 LGALS7 CDR2 TLR2 MS4A2 SH2D1A IL21 ZBTB25
ALPG ALPL ALPP SLC3A2 PTPRC CDR1 F8 TPO MUC1 MBP LTF COL17A1 RNASE3 INS IL1A TRAC LYN HLA-A RAG2 CD33 IGHV5-51 BCL6 CRP FCER1A TF
LALBA GSTA1 GSTA3 PAX5 GSTA2 GSTA4 TFRC CD9 CD180 HLA-C APOH GAD2 EPGN FUT8 CEACAM6 CD70 MPO CR2 STAT4 GLB1 ITGA4 LRP4 PRSS3 TNFRSF13C SELL
TSHR HLA-DRB1 C4A FANCB CD44 KRAS TLR5 IL7 PRTN3 CXCR5 TSLP CXCR3 CFP IL18 IL13 CD34 MST1R TNFRSF18 CCL17 FASLG IL1RN CCL3 C5AR1 CCL2 SYK
FLNC GYPC IGHV4-34 NBPF8 CXCL10 CD55 SRCIN1 SELP CEACAM8 F9 IL17A NCAM1 CCR5 CACNA2D4 SERPINA2 RBP3 IFNG PRF1 CCND1 SMUG1 CXCL13 LTA TES TNFSF9 ONECUT3
HPR HP F3 FLT3 CD59 IGF1R VCAM1 ALK TNFSF4 CD37 CD81 WARS1 IGLON5 HLA-DOB STX1B FTH1 MS4A1 AOC3 HLA-DQB3 CRNN PPT2 C1S SLC5A8 AFP POU2AF1
SLURP1 PLA2G1B IL15 ABHD8 PPIL6 SLAMF9 TMEM121 EMILIN3 LPO SPINK1 C8G A2M CA2 DPT IL23A CCL24 MIF ITGA2B RAG1 IGHV3-43 IGKV3-15 CD6 PIGA CCL21 HBE1
CCL19 CD1D FTL VWF PBK FDCSP IGHV1-2 CMTM7 PRDM1 LCK IRF4 CD68 MAGEB1 CCR7 TNFRSF13B CD2 IGH LTBR GZMB VEGFA BLNK HLA-DQB1 IGHV1-69 SERPINB6 CCL7
IGHV1-3 CD200 EFL1 TLR3 CDIPT SFTPA1 STX2 CCR3 FN1 PAX2 CCL5 CTSL PTGDR2 GOT2 F12 B3GAT1 IL9 CD83 SERPINA5 CD7 IGLV2-23 IGHJ3 AKR1E2 FCRL5 MRC1
ARHGAP42 TREML2 KLK3 PPBP TNFRSF10B FUT4 ABO F7 COL7A1 PIGR HDAC7 NRAS NANP IGHA1 IFNB1 IL31 GPAT3 ARG1 APOE IL27RA SLC22A16 IGIP PREB PMS1 MMAB
LAG3 SAG HLA-E HMGA2 LYVE1 WFDC2 IL3 HRAS NCR3 HTRA1 SCRN3 HLA-DQA2 IL1R1 CD247 PTBP2 TAGLN CD200R1 PIGG DNTT F2 GGT1 MADCAM1 TRIM46 SELE HLA-DQA1
SOS1 FER STX1A LATS1 MUC3A CTSG ITGB2 EIF3A EPHA2 ACP3 MUC5B CXCL8 CEACAM5 TRO ZNF296 CD63 OAT IL4R MDK CT45A1 CFB CD96 KRTAP1-3 TRIM21 YBX2
CSF3 IL25 SELPLG IRF5 H2AC20 H2AC18 H2AC19 PRSS1 PF4 TOX HSPA4 FLT1 NOD2 POMC FOLR2 CD24 AQP4 FCMR RELB HLA-DRB4 ITGB3 TSPAN3 CD48 CENPV LGALS3BP
IL6R ICOSLG SEPSECS MRAP ASPN BCAS3 ADRB1 PIDD1 MUC2 ZNF85 SDC1 POLR1H TNFRSF17 TGFB2 BLK NPB FYN CP NEU2 MTSS1 NGF KRTAP1-1 HHAT REL CCL13
ADAMTS13 CD248 DHFR KNTC1 ID2 CD8A SRRM1 CD1E PVR MUC16 KNG1 IGHJ6 RNASE2 STAP2 CDSN PTPRD PLG F5 MAP3K20 CILK1 CPA6 ZAP70 CD74 TP53 DAND5
MBL2 LY96 PTPN12 LPAL2 DCXR CBLIF CCR8 ICAM3 REV1 DHDH AIRE MRPL12 PTPN11 SFTPA2 XBP1 GPR176 LAIR1 PLEKHG4 IL17RA HSH2D SRC THPO CD8B2 SERPINB8 LAT
IFNA6 HRH2 ADRB2 VSTM1 IL7R RAF1 KITLG PLAT TPT1 IGHM HDAC11 SYT12 ACE CXCL12 AGPS KLRK1 AKT1 IFNA2 CEACAM1 ITLN2 AKAP17A EPHB4 KLHL27 CCL8 TLR1
GAST APP CD14 ELANE SFTPD PPARGC1B KLKB1 POLQ IL17RB HSPG2 ADGRG6 CHRNA1 MMP10 ENO1 ING1 PHF11 TNFSF8 CPB1 MGAT3 CCR9 FOS ERBB3 CD226 PFN2 ENG
CCL1 DLL1 MSLN TOMM40L IFNA5 KCNH3 SERPINA4 LTB STAT1 CARS1 LGALS3 RB1 PRNP POLR1D ZNF77 FBXO8 C4B GAD1 HLA-DPA1 RGMA DMBT1 IFNGR1 CD46 ACE2 FOLH1
JCHAIN BCAP29 HADH INPP5D CAMKV SH3BP5 RO60 TPI1 CXCL1 PDPN SIGLEC14 PMEL SST ITGAX GYPA IL22 TWSG1 PIK3CD GLYR1 SIGLEC10 CCL25 ZBTB48 ADAMDEC1 CCDC112 SPIC
C1GALT1C1 EGR1 SPPL2A NUB1 SPN TREML1 TNP1 SLA MLN CCND2 RAET1E CLC ZFP36L1 HDX PLVAP ZDHHC23 IL33 CD93 FGR ADORA3 CMA1 KRT84 PGM3 SPIB PHAX
HIVEP3 PRKCH XRCC6 HCLS1 BACH2 CD209 BCAP31 NPTN HLA-DRB5 MERTK FBF1 BCL2L1 MTDH EMC3 DCT ITGAE TMEM11 CD1C CHST4 TOE1 CCNG2 SMAD5-AS1 CA1 RXRA CHST2
BET1 PTGDS SPAG9 HIF1A PHYH CCR2 DUSP5 SELENBP1 TMPO CDH9 NAT2 HM13 SLC35B2 MX2 CNTF NFKBIB BCL2 GCLC TECR TRIM37 NEUROD1 MEOX1 TCN2 CIAO1 RGS1
EBF1 AKAP4 TUBE1 PSMA7 NAT1 MARS1 CA5A RNGTT VEGFD TCN1 CD8B TFEB NTRK1 ICOS CA5B STAB1 SEPTIN4 PRMT2 CX3CR1 JAK3 SLC25A20 CA8 CA14 CYP2E1 DYNLT1
CD3G CA6 CA7 HSPE1 APRT FOXD3 PDE9A SERPING1 MX1 BCAM CA13 SATB1 CA12 CHL1 KLK6 ADAM15 ID3 MFGE8 PTPN6 TMTC1 NT5C1A MICB IFNA17 MLLT1 GPT
SERPINA1 NRG1 ADAM2 ST8SIA2 MRO PNLIP CDK6 CA3 TNFRSF11A MEF2C ITPKB ETS1 MLC1 TCL1A CLPS KDR OSTC JRK HLA-DMA POLM RBX1 L1CAM VIL1 PNMA2 CRLF2
HOPX HDAC4 IFT122 ZNF146 SAMSN1 ITGB7 CUL3 CCNG1 ABHD2 TNFSF18 CA9 ENGASE PDZD2 PIK3IP1 PCYT1A CCL20 PTPN3 UNK GPA33 MYH9 ZFPM1 RPS19 IL1RAP THBS3 ARHGAP26
DAPP1 KPTN LDLRAD4 IGBP1 IL17RD TXN

Set: immunoglobulin complex
A protein complex that in its canonical form is composed of two identical immunoglobulin heavy chains and two identical immunoglobulin light chains, held together by disulfide bonds and sometimes complexed with additional proteins. An immunoglobulin complex may be embedded in the plasma membrane or present in the extracellular space, in mucosal areas or other tissues, or circulating in the blood or lymph. (Gene Ontology, GO_0019814)
